SRC
Homo sapiens, Harmonizome dataset Pathway Commons Protein-Protein Interactions

SRC proto-oncogene, non-receptor tyrosine kinase. This gene is highly similar to the v-src gene of Rous sarcoma virus. This proto-oncogene may play a role in the regulation of embryonic development and cell growth. The protein encoded by this gene is a tyrosine-protein kinase whose activity can be inhibited by phosphorylation by c-SRC kinase. Mutations in this gene could be involved in the malignant progression of colon cancer. Two transcript variants encoding the same protein have been found for this gene. [provided by RefSeq, Jul 2008] (NCBI Entrez Gene Database, 6714)

Link: http://www.ncbi.nlm.nih.gov/gene/6714
Set type: interacting protein
Association: protein-protein associations from low-throughput or high-throughput protein-protein interaction data
Measurement: association by data aggregation

Genes (960):
SH2B2, FGF8, PCDHB15, MYL12A, PTK2, MST1R, ACTB, PCDHB14, PRKCG, CDK5, PCDHA1, PDCD6IP, ANXA1, PLA2G4A, RARG, RAPGEF1, HCN4, EFNB3, FGF17, SELENON, RGS16, PCDHGA8, ITGB1, GAB1, SHC1,
P2RY2, HRAS, PCDHB5, IGKV1-5, FGF5, CELSR3, EGLN1, RPS6KB1, CTNND1, SGK1, PKMYT1, HBEGF, GRB2, SPTB, ARRB2, ROR1, CACNA1C, MELK, MAL, GRIN1, PARD6A, VEGFA, APC, DAB2, NCAM1,
SPEG, PCDHB6, ZC3H4, SLC25A4, HNF4G, PPP2CB, MAP2K2, TLR4, MET, PPARGC1B, MAPK11, NR1H4, IGLC3, CDC37, EIF2AK1, PCDH12, NR1H3, CDH11, CDK2, EPHA1, CUX1, TUB, CAMKK2, PCDH7, SPTBN1,
EPHA3, TNC, PTPN2, RPL13, BMP2K, IGF1R, CDH13, SEC16A, AZI2, MYO18A, ACTN1, TRIM24, GFRA1, ITGB3, GLRB, SH2D2A, GFPT1, CAMK2D, PCDHAC1, DOCK8, DCHS1, TRAF3, GP2, PDPK1, RAB5A,
CDH12, SNCA, PFN1, MAPK9, MKI67, ADAM28, PCDHA7, PTPRJ, RHOB, PCDHA5, CD33, CDH1, PALM2AKAP2, GUCY2C, CDK9, PTN, MAPT, LRP1, AKAP6, MAPK8IP3, CDH10, HCN2, IGLC1, EIF3D, AXL,
PAX3, SDC1, PCDHGA10, FYN, PCDHGA1, NOS2, CDH8, DCC, JUN, KLRG1, SNX17, OGN, PCDHAC2, PCDHGA6, CDK3, CDH15, AIRE, DNM1, STAP2, DYRK1A, PCDH18, PECAM1, PCDHA10, SLA, GJB1,
BCAR1, FCGR1A, COQ8A, PCDHA9, FRS2, MARK3, PTPN23, CEP43, PLAU, PLK1, UBR5, CNTRL, ITCH, PCDHGA3, ESR1, ATP5F1C, SH3PXD2A, DAB1, FCGR2A, ARAF, NRG4, PPP2CA, ADAP1, TNIK, TLR9,
MAPK1, CAV2, SLK, CTNNB1, KIFAP3, PRKCH, USP8, TOM1L1, HIF1A, CSNK1D, SLC9A2, GAB2, EP300, FBXO5, SH3GLB1, CLK1, L1CAM, FGF16, VAV2, MARK4, LCT, IGHG1, FGF6, HIPK1, RRAS,
PRKAA1, PHACTR2, GSK3A, RORB, PPP2R1A, PCDH9, KCNA3, SRRT, TYRO3, ANKRD11, DUSP15, EGFR, HCLS1, APOL5, ARID1A, MAP4K2, SNX3, VAV1, GSK3B, TRIP11, PIP4K2B, CYP4F2, FLACC1, NDFIP2, CSF1R,
STK16, ABI1, LAT, FGFR2, TNS3, FGFR3, FAT2, RPS6KA6, CDH23, PCDH19, YWHAE, PLEKHG2, HRNR, CSK, PTPN18, CD80, IKBKE, PCDH8, PCDHGA7, ANXA2, ARHGAP5, SHC3, ACTA1, MPZL1, PHKG2,
ADAM12, CYFIP2, LCP2, DOK1, SRRM2, NR4A1, RARA, ATP1A1, ALDOA, VAV3, TXK, PRKDC, PCDH20, NR1I2, EMD, TBKBP1, PCDHGB4, CTLA4, CSNK1A1L, ZP2, SH3KBP1, KCNB1, CTTN, EFNB2, CAD,
PRKCE, ABL2, ACAP1, PDK3, PLK4, ESRRG, KCNA5, RIGI, ISG20L2, CDK7, HGF, PRKAB2, KHSRP, TRPV1, NFKBIA, SPTAN1, MMP2, PAX7, PRKD1, BRCA1, CSNK1G2, SMARCB1, GNAI2, SMAD3, PTPRA,
EXTL3, FRYL, PTPN1, SH3BP2, MLLT1, SIK3, PCDHB7, RARB, CDH24, ADRB2, DOCK3, ROCK1, PCDH1, ACVR1B, SDC4, FGF10, PRDM2, CCNA1, RIN3, VCL, PCDH15, PCDHB3, SMARCC1, DCTPP1, FYB1,
PCDHA13, CD46, DLG4, KIT, DLGAP3, PCDHB8, FHIT, DRD4, CHN2, HSP90AA1, MNAT1, STUB1, ZMYM2, DVL2, DLGAP4, NEK11, PIK3R2, PDIA2, BLK, BMX, AP2M1, PCDH11Y, PCDHGB1, LSM14A, SHB,
HNRNPK, THRAP3, GNAZ, MUC1, ARHGEF4, WASF2, TRIP10, DGKA, ACTBL2, CDC42BPA, LAT2, SPTBN5, PLAUR, ARNT, AFDN, PCDHA3, INSR, GJA1, GNS, PLD2, ATM, CEACAM1, PIK3CB, ADRB3, IGHG4,
MAPK6, CYTH3, CSNK1G3, PTPN21, UGT2B7, RAC1, HCK, DAG1, PALLD, CEACAM3, TNFSF11, CRK, UBC, TUBA1B, SSB, SDC3, ETS2, ESRRA, SNW1, NR3C2, CD2AP, PTK6, MATK, VCAM1, HNF4A,
CYTH1, GNAO1, MTOR, CSNK2B, MYLK, PTPRE, THRB, SIRPA, NXPH3, TFF1, SDC2, ULK3, FCGR3A, AURKA, IGLC6, FGF18, MEGF10, IQGAP1, RPS6KA2, G3BP1, SF1, PKN1, GIT2, CARM1, NTRK1,
TRIP4, SH3GL1, SKAP1, BCLAF1, PXN, CSNK2A1, NLK, GAPVD1, CDCP1, PTPN13, CBLL1, PRKCZ, EFS, CBL, NRG2, ARR3, SYN1, FIP1L1, DVL3, ATR, CDH3, NR5A2, SH3BP1, TANK, EIF3J,
SHROOM2, EREG, EFNB1, HSP90AB1, EPHB4, SHANK3, DOK6, BMPR1A, POLD1, CD3G, MAP3K2, YTHDC1, FES, NCK1, ROCK2, VCP, HGS, CNN2, CAMK2G, PCDHGA2, PCDHB4, CRIPTO, CKAP5, RTN4, ETS1,
YES1, TNFRSF11A, HCRTR1, HLA-A, CREBBP, SH2D3C, WASF1, ARHGDIA, CFL1, CDH5, JAK1, PRKCQ, SHANK2, GNAI3, GTF2I, FGF2, TRIP6, AP2B1, SKAP2, CD59, NRF1, PDGFRA, FGF1, ANAPC7, PRR11,
RXRB, ACTA2, PCDHB13, SRF, CBLC, ALPK3, RPS6KA3, PAK1, WASL, ATP5F1B, IKBKG, ACOX3, ARHGAP1, CNN3, DDR2, SYK, JAK2, ACTR2, IGKC, GAB3, AGTR1, PRKCB, MMP14, AFAP1L2, DDR1,
AKT3, CDH2, PCDHB12, PCDHGC5, ATXN2L, PIK3R3, CDK12, IL6R, TBK1, IGHG3, SP1, ADK, TYK2, PCDHA4, ATF2, FGFR1, ENO1, NMT1, PTP4A1, TAOK3, PCDHA6, EPS8, PCDHGA11, EPHB1, ARHGDIB,
FGF19, F2RL2, NRAS, BCR, EPHA4, MARK1, BRAF, TGFBR2, IGLC2, AFAP1, ARRB1, AHR, NEK9, KRT19, UBA52, TMX1, FGFR4, CDH7, BRK1, KL, CSNK2A2, TMEM94, MAVS, RALB, KRAS,
DVL1, PRKCD, AURKB, ABL1, HSPA5, PAK3, ARF6, PDE4A, GFAP, HOXC8, BICRA, CSNK1A1, AKAP8, FOS, TAOK1, RALGAPB, HLA-B, PRKAB1, ITGB7, FUBP1, RASA1, ITK, CDC42, BTK, RHOU,
WAS, PIK3CA, PAK4, KCNQ5, FGF4, FER, TRAF6, MAP4K1, CDH4, KAT2B, CLTC, PSMB9, PGR, RELA, MAPK3, ARHGAP32, BRD3, CDH18, WWOX, KLB, PCDHGB2, TLR3, ITGA9, FLNA, ARAP3,
HDAC3, PCDHB11, PCDHA11, TESK2, CPSF6, EWSR1, PDGFRB, EGF, PCDHB16, TULP4, GRAMD1A, RAF1, AAK1, BDKRB2, HNF1A, FCGR2C, ACTG2, PCDHA2, PCDHGB7, CRMP1, MMP9, RALA, DDX4, MAPK8, NCOA6,
MAP3K3, CNTNAP1, KCNA4, RPS6KB2, MED28, AFF4, ACTN4, CDH9, SPTA1, TIAM1, LIMK1, LCK, PIP4K2C, WEE1, TRAT1, PCDHGB6, DNM2, PTPN11, CDK13, CHRNA7, FAT1, MAPK15, FOXO1, SFPQ, NRG3,
FASLG, CDH16, RPS6KA1, NPHS1, PELP1, KDR, DOCK1, CYP19A1, NPHP1, MAP3K4, SPRR2A, GRB10, TNFRSF1A, PTPA, STAT3, PDE4D, PTK2B, EFNA1, OSTF1, ANAPC5, SYTL2, ABI2, PAK2, ARHGEF7, CBLB,
PKD1, TRPV6, PCDHB2, FGF9, PCDHA8, PPARA, EVL, SF3B2, FGR, MEPE, RPL10, SYNJ2, JUP, CD28, FN1, CYTH2, PDGFB, GNG2, AP2A1, CAV1, CSNK1G1, YWHAB, LIMK2, PLD1, WT1,
TNK2, TRIM28, PLCG1, DGKZ, ADAM15, ITGAV, TNFRSF14, ANP32A, CDH19, CTNNA1, CDC25C, KCNJ1, NUMB, IGF1, GAK, AKT2, PCDH11X, NECTIN3, CORO7, TGFBR1, TERT, GNB1, LNX1, STAT5A, CD36,
PCDHGA12, CD86, FLT4, EZR, DCK, PTEN, EPHA2, THRA, CHUK, CUL9, EPHA5, CDH20, SOS1, PIP5K1C, FGF20, ATP5F1A, DLGAP2, DOK2, MARK2, ZNF658B, PDE6G, GDNF, CDH17, CD247, RET,
PRKCI, GRK2, FBH1, TRAF1, PLCG2, FGF22, TFG, S1PR3, CD44, CDHR1, ACTG1, PCDHGC3, EIF2AK4, IGHG2, CDHR2, ANXA7, NOXA1, CD63, DOK4, IKBKB, EFNA5, LRRFIP1, CDK1, MAPK10, ACVR1,
SDCBP, ARHGAP35, CAMK2A, MAP4K5, SPHK1, EPHB2, TNK1, ITGA4, CDH6, NCK2, LYN, ATAD3B, PROM1, PIP5K1A, TGM2, BAIAP2, KRT10, MAP3K11, PRKACA, STAT6, PVR, PTGER4, ASB16, CCNH, PCDHB10,
RPS6KA4, ADGRE5, FGF7, PCDHB1, NGEF, ADCK1, GUCY1B1, CDKN1B, WBP11, EPOR, DLX4, DLGAP1, OCLN, ATP2B4, WDHD1, NR1H2, FCRL3, EPB41L3, VTN, MAP2K1, NKX2-1, FAT3, YWHAG, PCDH10, SORBS1,
PLSCR1, PRKCA, NR1I3, STAT5B, MAP2, CENPV, RPP38, ESR2, TPT1, NR3C1, MICAL1, FANCA, CDK4, MAPK14, EZH2, GRK5, VIL1, AR, PRKD2, FGF23, KCTD3, ARHGAP17, PIK3R1, TEC, FGF3,
PPP2R3B, TRPV4, KHDRBS1, TTN, ID4, SPRY2, GSN, NQO2, CD47, PCDHA12, GPC1, CAMK2B, KCND3, VDR, SIK2, NCKIPSD, FAS, AKT1, PDHA1, EPHB3, NRG1, ERBB2, NFKB1, BTC, PRICKLE3,
ASAP1, HNRNPU, STAT1, ERBB3, DAPP1, PKN3, HSPA2, CASP8, FGFR1OP2, CAST, GRIN2A, CELSR1, S1PR1, RBM10, PIK3C2A, C2CD5, ASAP2, RHOA, ERBB4, GRAP2, SMARCE1, PPARD, EPHA7, PCDHGC4, GNAI1,
YWHAH, NCKAP1, GRIN2B, PIP5K1B, IGKV4-1, CSNK1E, GAPDH, PTPN6, SPTBN4, CELSR2, RXRA, RHOC, INPPL1, PIP4K2A, FCGR2B, SRCIN1, CDH22, EDNRA, NOS3, RIPK2, ACVR2B, G6PD, SOS2, SPTBN2, TRPC6,
FARP2, RBBP6, LIG3, SACK1A, GIT1, PCDHGA5, RACK1, ACTC1, BRD4, WASF3
